Organism: Homo sapiens
Source: Gene Ontology annotations
Aspect: biological process
Evidence codes: IMP mutant phenotype; ISS sequence or structural similarity

Genes annotated directly (2):
- ITGA3 (integrin subunit alpha 3): involved in, IMP PMID:24621570
- PPP3CA (protein phosphatase 3 catalytic subunit alpha): involved in, ISS

Further genes annotated to more specific terms (16):
IGKV3-20, EDNRA, IGHA1, MYO1E, SULF2, TMEM63C, CD34, MCAM, NPHS2, SULF1, TBC1D8B, KIRREL1, JCHAIN, IGHA2, XPNPEP3, EDN1

GO term: renal filtration
A renal system process in which fluid circulating through the body is filtered through a barrier system.
Identifier: GO:0097205
Parent terms: is a renal system process
Child terms with annotated genes: glomerular filtration (16)
